WP_PRO_SURVIVAL_SIGNALING_OF_NEUROPROTECTIN_D1
Homo sapiens, MSigDB 2026.2.Hs, WikiPathways

Pro survival signaling of neuroprotectin D1

Exact source: WP5182

Members (15):
BAX BIRC3 CASP3 CASP7 CASP8 CASP9 CYCS FADD PPP2CB RIPK1 RIPK3 TNF TNFRSF1A TRADD TRAF2
